Spheroid body myopathy
Homo sapiens, Enrichr library Rare Diseases AutoRIF Gene Lists

Set type: genes associated with a disease
Resource: https://amp.pharm.mssm.edu/geneshot/

Genes (12):
CAPS, MTM1, FLNC, CRYAB, HBM, MYOT, DNAJB6, LDB3, TTN, VCP, FHL1, BAG3
